Pseudonocardia thermophila: curated Gene Ontology annotations
Source: UniProt-GOA
Evidence codes: IDA direct assay; IPI physical interaction

nitrile catabolic process (biological process, GO:0050899)
- Q7SID2 (Cobalt-containing nitrile hydratase subunit alpha): involved in, IDA
- Q7SID3 (Cobalt-containing nitrile hydratase subunit beta): involved in, IDA

cobalt ion binding (molecular function, GO:0050897)
- Q7SID2: enables, IDA

nitrile hydratase activity (molecular function, GO:0018822)
- Q7SID2: enables, IDA
- Q7SID3: enables, IDA

protein binding (molecular function, GO:0005515)
- Q7SID2: enables, IPI with UniProtKB:Q7SID3 PMID:11700034; enables, IPI with UniProtKB:Q7SID3 PMID:14717710
- Q7SID3: enables, IPI with UniProtKB:Q7SID2 PMID:11700034; enables, IPI with UniProtKB:Q7SID2 PMID:14717710
